# abnormality of the zygomatic arch

Organism: Homo sapiens
Source: Harmonizome dataset HPO Gene-Disease Associations
Set type: phenotype
Association: gene-phenotype associations by mapping disease genes to disease phenotypes
Measurement: association by data aggregation

An abnormality of the zygomatic arch, also known as the cheek bone. (Human Phenotype Ontology, HP_0005557)

Genes (225):
TGFBR2, HBB, PEX6, FGFR2, CHD7, POLR1D, SHH, EBP, ABCD3, TMEM237, KRAS, SF3B4, PAX3, MAPK1, FAM111A, SEC23A, PIK3R1, KCNE5, NFIX, LRP2, TBL2, SP7, COL11A2, LBR, PEX14,
TBX2, SLC16A2, OBSL1, SOS1, RMRP, FLNA, MECP2, RAB3GAP2, SCARF2, CCDC8, NF1, BANF1, NDP, BRAF, UFD1, FIG4, TP63, DHODH, POLE, HIRA, FGFR3, TBX4, AMER1, TFAP2B, ATRX,
GPC6, COL1A1, SH2B1, ERF, COMT, HDAC4, OCA2, CLIP2, SLC26A2, PEX7, DLX3, PEX10, CTSK, SLC2A10, SKI, CTDP1, MAN1B1, KCNAB2, POLR1C, GTF2I, PIGA, SIX6, SOST, BMP4, EFTUD2,
MGP, VPS13B, RAB3GAP1, FLNB, FLII, PEX13, RNU4ATAC, SOX9, PEX2, FAM20C, PYCR1, SEMA3E, BMP2, GUSB, BUB1B, MAN2B1, ZBTB24, ZDHHC9, COL9A1, PITX2, ELN, PEX11B, PDE4D, PTPN11, GABRD,
GORAB, PEPD, RAI1, MYH3, TMCO1, ATP6V0A2, CUL7, FGFR1, PQBP1, SLCO5A1, KIF22, PTH1R, MAP2K2, FNBP4, RAB23, TBX1, NRAS, SIX3, COL11A1, LIFR, BLM, AMMECR1, B3GALT6, GATA1, TBX22,
MAP2K1, RBM8A, KAT6B, SMAD4, LTBP4, ARID1B, UBE2A, UBE3A, HCCS, TFAP2A, FAT4, NOTCH2, CANT1, CCBE1, COL2A1, PEX12, COL3A1, FOXC1, PLOD3, TGFBR1, CYFIP1, DNMT3B, PEX16, MED12, RAF1,
POU1F1, LRP4, WNT5A, USB1, RFC2, COL18A1, COX7B, GSC, KIF7, MBD5, GP1BB, TAT, DDR2, CRKL, PIGV, TWIST1, RUNX2, OFD1, PEX1, LIMK1, GLI2, PRDM16, TCOF1, LRPPRC, ARVCF,
TRIP11, NECTIN1, NSDHL, UPF3B, PRKAR1A, POR, ACAN, A2ML1, LARP7, ZBTB20, TCF12, LMNA, TMEM165, ACSL4, SERPINH1, SMOC1, HBA1, SETBP1, RAB40AL, POMGNT1, COL9A3, SHANK3, GTF2IRD1, ROR2, PEX5,
COL9A2, PEX26, SULF1, BCR, DCHS1, KCNJ2, SNRPN, SLC35D1, PEX3, SLC6A8, RIT1, NBN, ATP10A, SATB2, PEX19, AGL, HSPG2, FBN1, EHMT1, CILK1, COL1A2, ESCO2, HBA2, BAZ1B, ANTXR1

Link: http://compbio.charite.de/hpoweb/showterm?id=HP:0005557
